# PMC2410087__F1

Organism: Homo sapiens
Source: Harmonizome dataset PFOCR Pathway Figure Associations 2024
Set type: pathway
Association: protein-pathway associations extracted from figures in published literature
Measurement: association by literature curation

Example of EGFR-mediated signaling changes, a commonly disrupted pathway in lung cancer (Pathway Figure Optical Character Recognition, )

Genes (25):
CDC42, CTNND1, DNM1, EGF, ELK1, FOS, GAB1, GRB10, GRB7, HRAS, JAK1, JAK2, JUN, MAPK3, MAPK7, NRAS, PAF1, PAK1, PLD1, RAC1, SHC1, SHOC2, STAT1, STAT3, TNK2

Study: PMC2410087
Link: https://pfocr.wikipathways.org/figures/PMC2410087__F1.html
